# neuroblast NB5-1

Organism: Drosophila melanogaster
Source: Alliance of Genome Resources curated wild-type expression

Neuroblast that delaminates at S5 in the medial column that generates approximately 6-9 local interneurons, some of which project across the posterior commissure (Schmid et al., 1999). In the embryo, one of these cells can be found in each hemisegment from S2-A8 (Birkholz et al., 2013; Urbach et al., 2016). It does not generate a postembryonic lineage and, at least in thoracic segments, it is lost before the end of embryogenesis (Lacin and Truman, 2016).

Genes expressed here (6):
- klu (klumpfuss): (embryonic stage 11, immunohistochemistry) PMID:9192868
- vnd (ventral nervous system defective): (embryonic stage 11, RNA in situ) PMID:9832512
- svp (seven up): (embryonic stage 11, in situ reporter) PMID:1295739
- wg (wingless): (embryonic stage 11, protein expression) PMID:1295739
- gsb-n (gooseberry-neuro): (embryonic stage 11, immunohistochemistry) PMID:18493305
- cas (castor): (embryonic stage, transcript expression) PMID:1339340; (embryonic stage 11, in situ reporter) PMID:1339340; 1 more

Identifier: FBbt:00001424
Synonyms: lineage 26 neuroblast; lineage NB5-1 neuroblast; NB 26; neuroblast 26; neuroblast NB5-1
Parent terms: is a stage 5 neuroblast; is a segmentally-repeated neuroblast
